Paget disease of bone 2
Homo sapiens, Rat Genome Database disease ontology annotations

A Paget's disease of bone that has material basis in heterozygous mutation in the TNFRSF11A gene, which encodes RANK, on chromosome 18q21.

Identifier: DOID:0081365
Synonyms: Paget's disease of bone 2; PDB2
Parent terms: is a autosomal dominant disease; is a Paget disease of bone
Evidence codes: IAGP association of genotype and phenotype

Genes annotated directly (2):
- SQSTM1 (sequestosome 1): IAGP from ClinVar PMID:11473345; IAGP from ClinVar PMID:14584883; IAGP from ClinVar PMID:15125799; 15 more
- TNFRSF11A (TNF receptor superfamily member 11a): IAGP from ClinVar; IAGP from OMIM; IAGP from ClinVar PMID:10615125; 2 more
